Organism: Macaca mulatta
Source: Gene Ontology annotations
Aspect: molecular function
Evidence codes: IBA biological aspect of ancestor; IEA electronic annotation

Genes annotated directly (1):
- LCT: enables, IBA; IEA

GO term: lactase activity
Catalysis of the reaction: lactose + H2O = D-glucose + D-galactose.
Identifier: GO:0000016
Synonyms: lactose galactohydrolase activity
Parent terms: is a hydrolase activity, hydrolyzing O-glycosyl compounds
